Long-chain Fatty Acid Transport (GO:0015909)
Homo sapiens, Enrichr library GO Biological Process 2026

Set type: genes annotated to a Gene Ontology biological process
Resource: http://www.geneontology.org/

Genes (22):
- ACSL1 (acyl-CoA synthetase long chain family member 1)
- ACSL3 (acyl-CoA synthetase long chain family member 3)
- APOE (apolipoprotein E)
- CD36 (CD36 molecule (CD36 blood group))
- CPT1A (carnitine palmitoyltransferase 1A)
- CPT1B (carnitine palmitoyltransferase 1B)
- CPT2 (carnitine palmitoyltransferase 2)
- FABP3 (fatty acid binding protein 3)
- FABP4 (fatty acid binding protein 4)
- FABP5 (fatty acid binding protein 5)
- FABP9 (fatty acid binding protein 9)
- MFSD2A (MFSD2 lysolipid transporter A, lysophospholipid)
- PPARG (peroxisome proliferator activated receptor gamma)
- RPS6KB1 (ribosomal protein S6 kinase B1)
- SLC25A20 (solute carrier family 25 member 20)
- SLC27A1 (solute carrier family 27 member 1)
- SLC27A2 (solute carrier family 27 member 2)
- SLC27A4 (solute carrier family 27 member 4)
- SLC27A5 (solute carrier family 27 member 5)
- SLC27A6 (solute carrier family 27 member 6)
- SPX (spexin hormone)
- THRSP (thyroid hormone responsive)
